Organism: Homo sapiens
Source: Harmonizome dataset Pathway Commons Protein-Protein Interactions
Set type: interacting protein
Association: protein-protein associations from low-throughput or high-throughput protein-protein interaction data
Measurement: association by data aggregation

Genes (31):
- AKT1 (AKT serine/threonine kinase 1)
- ASB6 (ankyrin repeat and SOCS box containing 6)
- BTK (Bruton tyrosine kinase)
- CBL (Cbl proto-oncogene)
- EPOR (erythropoietin receptor)
- ERBB2 (erb-b2 receptor tyrosine kinase 2)
- FYN (FYN proto-oncogene, Src family tyrosine kinase)
- GRB2 (growth factor receptor bound protein 2)
- INPPL1 (inositol polyphosphate phosphatase like 1)
- INS (insulin)
- INSR (insulin receptor)
- IRS1 (insulin receptor substrate 1)
- JAK1 (Janus kinase 1)
- JAK2 (Janus kinase 2)
- JAK3 (Janus kinase 3)
- KIT (KIT proto-oncogene, receptor tyrosine kinase)
- KITLG (KIT ligand)
- LCK (LCK proto-oncogene, Src family tyrosine kinase)
- LYN (LYN proto-oncogene, Src family tyrosine kinase)
- MET (MET proto-oncogene, receptor tyrosine kinase)
- NTRK1 (neurotrophic receptor tyrosine kinase 1)
- NTRK2 (neurotrophic receptor tyrosine kinase 2)
- PDGFRB (platelet derived growth factor receptor beta)
- PDLIM7 (PDZ and LIM domain 7)
- RHOQ (ras homolog family member Q)
- SH2B1 (SH2B adaptor protein 1)
- SHC1 (SHC adaptor protein 1)
- SORBS1 (sorbin and SH3 domain containing 1)
- SRC (SRC proto-oncogene, non-receptor tyrosine kinase)
- SYK (spleen associated tyrosine kinase)
- YES1 (YES proto-oncogene 1, Src family tyrosine kinase)

Gene list: SH2B2
SH2B adaptor protein 2. The protein encoded by this gene is expressed in B lymphocytes and contains pleckstrin homology and src homology 2 (SH2) domains. In Burkitt's lymphoma cell lines, it is tyrosine-phosphorylated in response to B cell receptor stimulation. Because it binds Shc independent of stimulation and Grb2 after stimulation, it appears to play a role in signal transduction from the receptor to the Shc/Grb2 pathway. [provided by RefSeq, Jun 2009] (NCBI Entrez Gene Database, 10603)
Link: http://www.ncbi.nlm.nih.gov/gene/10603
